Organism: Homo sapiens
Source: Harmonizome dataset GO Biological Process Annotations 2023
Set type: biological process
Association: gene-biological process associations from curated gene annotations
Measurement: association by literature curation

Genes (35):
VPS72, KMT2A, KAT7, BRD7, SGF29, SMARCB1, FAM47E, DPY30, SMARCA4, ASH2L, NOC2L, HEMK2, EP300, TRMT112, CTCFL, SPI1, MACROH2A1, WBP2, ARID1B, SPHK2, WDR5, KAT2B, GLYR1, MEN1, USP21,
PADI2, ATF2, RBM14, SMARCD1, SIRT7, RBBP5, NIBAN2, ARID1A, PHF1, TP53

Gene set: transcription initiation-coupled chromatin remodeling
Any epigenetic process that activates or increases the rate of gene expression. (Gene Ontology, GO_0045815)
Link: http://amigo.geneontology.org/amigo/term/GO_0045815
